# protein localization to mitochondrion

Organism: Drosophila melanogaster
Source: Gene Ontology annotations
Aspect: biological process
Evidence codes: IBA biological aspect of ancestor; IEA electronic annotation; IMP mutant phenotype; ISS sequence or structural similarity

A process in which a protein is transported to, or maintained in, a location within the mitochondrion.

Genes annotated directly (8):
- CG11110 (uncharacterized protein): involved in, IEA; IBA
- CG1847 (uncharacterized protein): involved in, ISS
- CG7791 (uncharacterized protein): involved in, ISS
- CG8728 (uncharacterized protein): involved in, IBA
- CG9240 (uncharacterized protein): involved in, ISS; IBA
- Pink1 (PTEN-induced putative kinase 1): involved in, IMP (has input park) PMID:27906179
- Spag1 (Spag1 axonemal dynein assembly factor): involved in, IBA
- UQCR-C1 (Ubiquinol-cytochrome c reductase core protein 1): involved in, IBA

Further genes annotated to more specific terms (47):
Bcs1 blp CG10920 CG11779 CG12379 CG1409 CG1724 CG30412 CG3092 CG32267 CG32727 CG34200 CG3776 CG4520 CG4942 CG5662 CG6878 CG7382 CG7394 CG7639 CG8004 CG8206 CG8531 CG9393 CG9863
Hsc70-5 mge Mtch OXA1L Roe1 Tim10 Tim17a1 Tim17a2 Tim17b Tim17b1 Tim17b2 Tim23 Tim9a Tom20 Tom40 Tom7 Tom70 tomboy20 tomboy40 ttm2 ttm3 ttm50

Identifier: GO:0070585
Synonyms: protein localisation in mitochondrion; protein localization in mitochondrion
Parent terms: is a protein localization to organelle
Child terms with annotated genes: protein import into mitochondrial matrix (32); protein insertion into mitochondrial membrane (24); alpha helical protein insertion into mitochondrial outer membrane (3); beta barrel protein insertion into mitochondrial outer membrane (12)
